Transcription factor: IRX4 (iroquois homeobox 4)
Species: Homo sapiens
Database: DoRothEA, low-confidence levels D and E
Confidence scale: A (highest, curated) to E (lowest, predicted from motifs or co-expression)

Confidence E, positive mode of regulation (219):
A2ML1, ABCA12, ABTB3, ACTL9, ADGRF4, ADH7, ALDH3B2, AMN, AQP3, ATG4D, ATP6V0A4, BARX2, BICDL2, BIK, BMP7, BPIFC, C1orf210, C5orf46, CALML3, CALML5, CAMSAP3, CAPN14, CARD14, CASP14, CBLC,
CCDC185, CCNO, CD164L2, CDC42BPG, CDSN, CELSR1, CKMT1A, CKMT1B, CLCA2, CLDN4, CLDN8, CNFN, CNKSR1, COL17A1, CRYBG2, CSN3, CWH43, CYP4F22, DLK2, DSC1, DSC3, DSG1, DSG3, DSP, ELMO3,
EPHA1, EPS8L1, EPS8L2, ESRP1, ESRP2, EVPL, FAM25A, FGFR3, FLG2, FOXA1, FOXN1, FOXQ1, FXYD3, FZD10, GPR15LG, GPR87, GRHL2, GRHL3, GSDMC, HAND1, HES2, HOXC13, HS3ST6, IGFL1, IGSF9,
IL36A, IL36G, IL36RN, INAVA, IRF6, IRX1, IRX2, IRX2-DT, IRX3, IRX5, JUP, KCNK1, KDF1, KLC3, KLK11, KLK5, KLK8, KPRP, KRT1, KRT14, KRT15, KRT16, KRT17, KRT2, KRT33A,
KRT35, KRT5, KRT6A, KRT6B, KRT74, KRT75, KRT77, KRT78, KRT80, KRTAP11-1, KRTAP4-9, KRTDAP, LAMB3, LARGE2, LCE1B, LCE1F, LCE2B, LCE2D, LGALS7, LGALS7B, LIPM, LLGL2, LORICRIN, LRRC26, LY6D,
LY6G6C, LYPD2, LYPD3, MT4, MYOD1, MZT2A, N4BP3, NCCRP1, NECTIN4, NOTUM, NTF4, NXPH4, OTOP2, OTOP3, OVOL2, PADI3, PERP, PGLYRP3, PGLYRP4, PIP, PKP1, PKP3, PLA2G2F, PLA2G4F, PLPP2,
PMCH, PPP1R13L, PPP1R14C, PRSS22, PRSS8, PTH, RAB25, RAC3, RAET1L, RBBP8NL, RHOV, RIPK4, RNF223, RNF43, RPTN, S100A14, S100A2, SACK1A, SACK1B, SACK1C, SBSN, SCEL, SCGB2A2, SDC1, SDR16C5,
SERINC2, SERPINB11, SERPINB12, SERPINB13, SERPINB4, SERPINB5, SERPINB7, SFN, SH2D3A, SLC13A2, SLC17A6, SLCO6A1, SPACA1, SPATA31D1, SPINK5, SPINT1, SPRR1B, SPRR2B, SPRR2E, SPRR3, SPZ1, STAP2, SULT2B1, SYT8, SYTL1,
TACSTD2, TFAP2A, TFAP2B, TFAP2C, TLX1, TMEM40, TMPRSS11B, TMPRSS11F, TNS4, TP53AIP1, TP63, TRIM29, UCN2, UGT1A7, UNC93A, USH1G, WFDC5, WNT10A, ZNF750
